regulation of cellular process
Homo sapiens, Harmonizome dataset GO Biological Process Annotations

Any process that modulates the frequency, rate or extent of a cellular process, any of those that are carried out at the cellular level, but are not necessarily restricted to a single cell. For example, cell communication occurs among more than one cell, but occurs at the cellular level. (Gene Ontology, GO_0050794)

Link: http://amigo.geneontology.org/amigo/term/GO:0050794
Set type: biological process
Association: gene-biological process associations from curated gene annotations
Measurement: association by literature curation

Genes (2170):
A2M, A4GNT, AAAS, AACS, AADAC, AAK1, AAMDC, AAMP, AARS1, AATF, ABCA1, ABCA12, ABCA2, ABCA4, ABCA5, ABCA7, ABCC4, ABCC8, ABCC9, ABCD2, ABCG1, ABHD14B, ABHD2, ABHD5, ABHD6,
ABI1, ABI2, ABI3, ABI3BP, ABL1, ABL2, ABLIM1, ABLIM2, ABLIM3, ABR, ABRA, ABT1, ABTB3, ACAA2, ACACA, ACACB, ACAD8, ACADL, ACADVL, ACD, ACE, ACE2, ACER2, ACER3, ACHE,
ACIN1, ACKR1, ACKR2, ACKR3, ACKR4, ACLY, ACO1, ACOT11, ACP3, ACP5, ACR, ACSL1, ACSL3, ACSL6, ACTB, ACTC1, ACTG1, ACTL6A, ACTL6B, ACTN1, ACTN2, ACTN3, ACTN4, ACTR2, ACTR3,
ACTR3B, ACTR3C, ACTR5, ACTR8, ACTRT1, ACVR1, ACVR1B, ACVR1C, ACVR2A, ACVR2B, ACVRL1, ADA, ADAM10, ADAM11, ADAM12, ADAM15, ADAM17, ADAM22, ADAM8, ADAM9, ADAMDEC1, ADAMTS1, ADAMTS12, ADAMTS13, ADAMTS18,
ADAMTS20, ADAMTS3, ADAMTS7, ADAMTS8, ADAMTS9, ADAMTSL2, ADAMTSL4, ADAP1, ADAR, ADARB1, ADCY1, ADCY10, ADCY2, ADCY3, ADCY4, ADCY5, ADCY6, ADCY7, ADCY8, ADCY9, ADCYAP1, ADCYAP1R1, ADD1, ADD2, ADGRA1,
ADGRA2, ADGRA3, ADGRB1, ADGRB2, ADGRB3, ADGRD1, ADGRD2, ADGRE1, ADGRE2, ADGRE3, ADGRE5, ADGRF1, ADGRF2P, ADGRF3, ADGRF4, ADGRF5, ADGRG1, ADGRG2, ADGRG3, ADGRG4, ADGRG5, ADGRG6, ADGRG7, ADGRL1, ADGRL2,
ADGRL3, ADGRL4, ADGRV1, ADH7, ADIG, ADIPOQ, ADIPOR1, ADIPOR2, ADIRF, ADK, ADM, ADM2, ADNP, ADNP2, ADORA1, ADORA2A, ADORA2B, ADORA3, ADRA1A, ADRA1B, ADRA1D, ADRA2A, ADRA2B, ADRA2C, ADRB1,
ADRB2, ADRB3, ADRM1, AEBP1, AEBP2, AEN, AFAP1, AFAP1L2, AFF1, AFF2, AFF3, AFF4, AFP, AGAP1, AGAP2, AGAP3, AGER, AGGF1, AGK, AGO1, AGO2, AGO3, AGO4, AGPAT1, AGPAT2,
AGRN, AGRP, AGT, AGTR1, AGTR2, AGTRAP, AGXT2, AHCTF1, AHCYL1, AHI1, AHNAK, AHR, AHRR, AHSG, AICDA, AIDA, AIF1, AIFM1, AIFM2, AIFM3, AIM2, AIMP1, AIMP2, AIP, AIPL1,
AIRE, AJUBA, AK1, AKAP10, AKAP11, AKAP12, AKAP13, AKAP17A, AKAP3, AKAP4, AKAP5, AKAP6, AKAP8, AKAP9, AKIRIN2, AKNA, AKR1B10, AKR1C1, AKR1C2, AKR1C3, AKR1C4, AKR1E2, AKT1, AKT1S1, AKT2,
AKT3, AKTIP, ALB, ALCAM, ALDH1A2, ALDH1A3, ALDH3A1, ALDOA, ALK, ALKBH1, ALKBH4, ALMS1, ALOX12, ALOX12B, ALOX15, ALOX15B, ALOXE3, ALPK1, ALS2, ALX1, ALX3, ALX4, ALYREF, AMBP, AMBRA1,
AMELX, AMER1, AMER2, AMER3, AMFR, AMH, AMHR2, AMIGO1, AMIGO2, AMOT, AMOTL1, AMOTL2, ANAPC1, ANAPC10, ANAPC11, ANAPC15, ANAPC2, ANAPC4, ANAPC5, ANAPC7, ANG, ANGPT1, ANGPT2, ANGPT4, ANGPTL1,
ANGPTL3, ANGPTL4, ANGPTL8, ANHX, ANK1, ANK2, ANK3, ANKAR, ANKDD1A, ANKDD1B, ANKFY1, ANKLE2, ANKRA2, ANKRD1, ANKRD13C, ANKRD17, ANKRD2, ANKRD26, ANKRD27, ANKRD30A, ANKRD33, ANKRD42, ANKRD49, ANKRD54, ANKRD6,
ANKS1A, ANLN, ANO6, ANO9, ANOS1, ANP32A, ANP32B, ANTXR1, ANXA1, ANXA2, ANXA3, ANXA4, ANXA5, ANXA7, AP1AR, AP1G1, AP2A1, AP2A2, AP2B1, AP2M1, AP2S1, AP3B1, AP3D1, AP3S1, APAF1,
APBB1, APBB1IP, APBB2, APBB3, APC, APC2, APCDD1, APCS, APEX1, APH1A, APH1B, API5, APIP, APLF, APLN, APLNR, APLP1, APLP2, APOA1, APOA2, APOA5, APOB, APOBEC1, APOBEC3B, APOBEC3C,
APOBEC3F, APOBEC3G, APOBEC3H, APOC1, APOC2, APOC3, APOD, APOE, APOH, APOL3, APOLD1, APOM, APP, APPL1, APPL2, AQP1, AQP3, AR, ARAF, ARAP1, ARAP2, ARAP3, ARC, AREG, AREL1,
ARF1, ARF3, ARF4, ARF5, ARF6, ARFGAP1, ARFGEF1, ARFGEF2, ARFGEF3, ARFIP1, ARFIP2, ARFRP1, ARG1, ARGFX, ARGLU1, ARHGAP1, ARHGAP10, ARHGAP11A, ARHGAP11B, ARHGAP12, ARHGAP15, ARHGAP17, ARHGAP18, ARHGAP19, ARHGAP20,
ARHGAP21, ARHGAP22, ARHGAP23, ARHGAP24, ARHGAP25, ARHGAP26, ARHGAP27, ARHGAP29, ARHGAP30, ARHGAP31, ARHGAP32, ARHGAP33, ARHGAP35, ARHGAP36, ARHGAP39, ARHGAP4, ARHGAP42, ARHGAP44, ARHGAP5, ARHGAP6, ARHGAP8, ARHGAP9, ARHGDIA, ARHGDIB, ARHGDIG,
ARHGEF1, ARHGEF10, ARHGEF11, ARHGEF12, ARHGEF15, ARHGEF16, ARHGEF17, ARHGEF18, ARHGEF19, ARHGEF2, ARHGEF28, ARHGEF3, ARHGEF39, ARHGEF5, ARHGEF6, ARHGEF7, ARHGEF9, ARID1A, ARID1B, ARID2, ARID3A, ARID3B, ARID3C, ARID4A, ARID4B,
ARID5A, ARID5B, ARIH1, ARL1, ARL10, ARL11, ARL13A, ARL13B, ARL14, ARL15, ARL16, ARL2, ARL2BP, ARL3, ARL4A, ARL4C, ARL4D, ARL5A, ARL5B, ARL5C, ARL6, ARL6IP5, ARL8A, ARL8B, ARL9,
ARMCX3, ARNT, ARNT2, ARPC1A, ARPC1B, ARPC2, ARPC3, ARPC5, ARPC5L, ARPP19, ARR3, ARRB1, ARRB2, ARRDC2, ARRDC3, ARRDC4, ARSB, ARTN, ARX, ASAH2, ASAP3, ASB1, ASB10, ASB11, ASB12,
ASB13, ASB14, ASB15, ASB16, ASB17, ASB18, ASB2, ASB4, ASB5, ASB6, ASB7, ASB8, ASB9, ASCC1, ASCC2, ASCC3, ASCL1, ASCL2, ASCL3, ASCL4, ASF1A, ASF1B, ASGR2, ASH1L, ASH2L,
ASIC1, ASIC2, ASIC3, ASIP, ASNS, ASPA, ASPH, ASPM, ASPN, ASS1, ASTL, ASTN2, ASXL1, ASXL2, ASXL3, ASZ1, ATAD1, ATAD2, ATAD2B, ATAD3A, ATAT1, ATCAY, ATF1, ATF2, ATF3,
ATF4, ATF5, ATF6, ATF6B, ATF7, ATF7IP, ATF7IP2, ATG10, ATG13, ATG14, ATG3, ATG4B, ATG5, ATG7, ATM, ATMIN, ATN1, ATOH1, ATOH7, ATOH8, ATP10A, ATP11C, ATP1A1, ATP1A2, ATP1A3,
ATP1B1, ATP1B2, ATP1B3, ATP1B4, ATP2A1, ATP2A2, ATP2B2, ATP2B4, ATP2C1, ATP5F1A, ATP5F1B, ATP5IF1, ATP6AP1, ATP6AP2, ATP6V0A1, ATP6V0A2, ATP6V0A4, ATP6V0B, ATP6V0C, ATP6V0D1, ATP6V0D2, ATP6V0E1, ATP6V0E2, ATP6V1A, ATP6V1B1,
ATP6V1B2, ATP6V1C1, ATP6V1C2, ATP6V1D, ATP6V1E1, ATP6V1E2, ATP6V1F, ATP6V1G1, ATP6V1G2, ATP6V1G3, ATP6V1H, ATP7A, ATP8A1, ATP8A2, ATP8B1, ATR, ATRAID, ATRNL1, ATRX, ATXN1, ATXN1L, ATXN2, ATXN2L, ATXN3, ATXN3L,
ATXN7, ATXN7L3, AURKA, AURKAIP1, AURKB, AURKC, AVEN, AVIL, AVP, AVPI1, AVPR1A, AVPR1B, AVPR2, AXIN1, AXIN2, AXL, AZGP1, AZI2, AZIN1, AZIN2, AZU1, B2M, B3GAT3, B4GALNT2, B4GALT1,
B4GALT7, B9D1, BABAM1, BABAM2, BACE2, BACH1, BACH2, BAD, BAG1, BAG3, BAG4, BAG5, BAG6, BAHD1, BAIAP2, BAIAP2L1, BAIAP3, BAK1, BAMBI, BANK1, BANP, BAP1, BARD1, BARHL1, BARHL2,
BARX1, BARX2, BASP1, BATF, BATF2, BATF3, BAX, BAZ1A, BAZ1B, BAZ2A, BAZ2B, BBS10, BBS12, BBS2, BBS4, BBS7, BBX, BCAM, BCAP31, BCAR1, BCAR3, BCAS3, BCCIP, BCDIN3D, BCHE,
BCL10, BCL11A, BCL11B, BCL2, BCL2A1, BCL2L1, BCL2L10, BCL2L11, BCL2L12, BCL2L13, BCL2L14, BCL2L2, BCL3, BCL6, BCL6B, BCL7A, BCL9, BCL9L, BCLAF1, BCO1, BCO2, BCOR, BCORL1, BCR, BDKRB1,
BDKRB2, BDNF, BDP1, BECN1, BECN2, BEND6, BET1L, BEX1, BEX2, BFAR, BGLAP, BHLHA15, BHLHA9, BHLHE22, BHLHE23, BHLHE40, BHLHE41, BHMT, BICC1, BICD1, BID, BIK, BIN1, BIN3, BIRC2,
BIRC3, BIRC5, BIRC6, BIRC7, BIRC8, BLK, BLM, BLNK, BLOC1S1, BLOC1S2, BLOC1S3, BLOC1S5, BLOC1S6, BLZF1, BMAL1, BMAL2, BMERB1, BMF, BMP10, BMP15, BMP2, BMP3, BMP4, BMP5, BMP6,
BMP7, BMP8A, BMP8B, BMPER, BMPR1A, BMPR1B, BMPR2, BMX, BNC1, BNC2, BNIP1, BNIP2, BNIP3, BNIP3L, BNIPL, BOC, BOK, BOLL, BOP1, BORA, BPI, BPIFA1, BPIFB1, BPTF, BRAF,
BRAP, BRCA1, BRCA2, BRCC3, BRD2, BRD3, BRD4, BRD7, BRD8, BRD9, BRDT, BRF1, BRF2, BRINP1, BRINP2, BRINP3, BRIP1, BRK1, BRMS1, BRMS1L, BRPF1, BRS3, BRSK1, BRSK2, BRWD1,
BRWD3, BSG, BST1, BST2, BSX, BTAF1, BTBD10, BTBD17, BTBD9, BTC, BTF3, BTG1, BTG2, BTG3, BTG4, BTK, BTLA, BTN2A2, BTN3A1, BTRC, BUB1, BUB1B, BUB3, BUD31, BZW1,
C10orf90, C14orf39, C15orf62, C18orf32, C1D, C1QBP, C1QC, C1QL3, C1QL4, C1QTNF1, C1QTNF2, C1QTNF3, C2, C2CD2L, C2CD3, C2CD4A, C2CD4B, C2CD5, C3, C3AR1, C4BPA, C4BPB, C5, C5AR1, C5AR2,
C6orf89, CA2, CA7, CA8, CA9, CAB39, CAB39L, CABIN1, CABP1, CABP2, CABP4, CABP5, CACNA1A, CACNA1B, CACNA1C, CACNA1D, CACNA1E, CACNA1F, CACNA1G, CACNA1H, CACNA1I, CACNA1S, CACNA2D1, CACNA2D2, CACNA2D3,
CACNA2D4, CACNB1, CACNB2, CACNB3, CACNB4, CACNG1, CACNG2, CACNG3, CACNG4, CACNG5, CACNG6, CACNG7, CACNG8, CACTIN, CACUL1, CACYBP, CADM1, CADPS2, CALB1, CALCA, CALCB, CALCOCO1, CALCR, CALCRL, CALHM1,
CALML5, CALR, CALY, CAMK1, CAMK1D, CAMK2A, CAMK2B, CAMK2D, CAMK2G, CAMK2N1, CAMK2N2, CAMK4, CAMKK2, CAMLG, CAMP, CAMSAP1, CAMSAP2, CAMSAP3, CAMTA1, CAMTA2, CAND1, CAND2, CANT1, CAP1, CAP2,
CAPG, CAPN1, CAPN10, CAPN15, CAPN2, CAPN3, CAPN5, CAPN6, CAPN7, CAPNS1, CAPRIN1, CAPRIN2, CAPS, CAPZA1, CAPZA2, CAPZA3, CAPZB, CARD10, CARD11, CARD14, CARD16, CARD17P, CARD18, CARD19, CARD6,
CARD8, CARD9, CARF, CARHSP1, CARM1, CARTPT, CASC3, CASK, CASKIN1, CASP1, CASP10, CASP12, CASP14, CASP2, CASP3, CASP4, CASP5, CASP7, CASP8, CASP8AP2, CASP9, CASQ1, CASQ2, CASR, CASS4,
CAST, CASZ1, CAT, CATSPER1, CATSPER2, CATSPER3, CATSPER4, CAV1, CAV2, CAV3, CBFA2T2, CBFA2T3, CBFB, CBL, CBLB, CBLC, CBLL1, CBLN1, CBLN2, CBX1, CBX2, CBX3, CBX4, CBX5, CBX6,
CBX7, CBX8, CBY1, CC2D1A, CC2D1B, CC2D2A, CCAR1, CCAR2, CCBE1, CCDC22, CCDC40, CCDC47, CCDC59, CCDC62, CCDC8, CCDC80, CCDC85B, CCDC88A, CCDC88C, CCK, CCKAR, CCKBR, CCL1, CCL11, CCL13,
CCL14, CCL15, CCL17, CCL18, CCL19, CCL2, CCL20, CCL21, CCL22, CCL23, CCL24, CCL25, CCL26, CCL28, CCL3, CCL5, CCL7, CCL8, CCM2, CCM2L, CCN1, CCN2, CCNA1, CCNA2, CCNB1,
CCNB2, CCNB3, CCNC, CCND1, CCND2, CCND3, CCNDBP1, CCNE1, CCNE2, CCNF, CCNG1, CCNG2, CCNH, CCNI, CCNK, CCNL1, CCNL2, CCNT1, CCNT2, CCNY, CCNYL1, CCP110, CCPG1, CCR1, CCR10,
CCR2, CCR3, CCR4, CCR5, CCR6, CCR7, CCR8, CCR9, CCRL2, CCSAP, CD101, CD109, CD14, CD160, CD163L1, CD164, CD180, CD19, CD1D, CD2, CD209, CD226, CD24, CD244, CD247,
CD248, CD27, CD274, CD276, CD28, CD2AP, CD2BP2, CD300A, CD300C, CD320, CD33, CD34, CD36, CD37, CD38, CD3D, CD3E, CD3G, CD4, CD40, CD40LG, CD44, CD46, CD47, CD5,
CD53, CD55, CD58, CD59, CD63, CD69, CD7, CD70, CD72, CD74, CD79A, CD79B, CD80, CD81, CD83, CD86, CD8A, CD8B, CD9, CD93, CDA, CDAN1, CDC123, CDC14B, CDC16,
CDC20, CDC23, CDC25A, CDC25B, CDC25C, CDC26, CDC27, CDC34, CDC37, CDC42, CDC42BPA, CDC42BPB, CDC42BPG, CDC42EP1, CDC42EP2, CDC42EP3, CDC42EP4, CDC42EP5, CDC42SE1, CDC42SE2, CDC45, CDC5L, CDC6, CDC7, CDC73,
CDCA2, CDCA5, CDCA7, CDCA7L, CDH1, CDH13, CDH15, CDH2, CDH3, CDH4, CDH5, CDHR2, CDIP1, CDK1, CDK10, CDK11A, CDK11B, CDK12, CDK13, CDK14, CDK15, CDK16, CDK17, CDK18, CDK19,
CDK2, CDK20, CDK2AP1, CDK3, CDK4, CDK5, CDK5R1, CDK5R2, CDK5RAP1, CDK5RAP2, CDK5RAP3, CDK6, CDK7, CDK8, CDK9, CDKL1, CDKL2, CDKL3, CDKL4, CDKL5, CDKN1A, CDKN1B, CDKN1C, CDKN2A, CDKN2AIP,
CDKN2B, CDKN2C, CDKN2D, CDKN3, CDON, CDS1, CDT1, CDX1, CDX2, CDX4, CDYL, CEACAM1, CEACAM5, CEACAM6, CEBPA, CEBPB, CEBPD, CEBPE, CEBPG, CEBPZ, CELA1, CELF1, CELF3, CELF4, CELF6,
CELSR1, CELSR2, CELSR3, CEMIP, CEND1, CENPB, CENPE, CENPF, CENPK, CENPU, CENPV, CEP120, CEP131, CEP250, CEP290, CEP295, CEP57, CEP63, CEP76, CER1, CERK, CERKL, CERS1, CERT1, CETN2,
CETP, CFAP20, CFAP410, CFC1, CFDP1, CFL1, CFL2, CFLAR, CFTR, CGA, CGGBP1, CGN, CGREF1, CGRRF1, CHAC1, CHAF1B, CHAT, CHCHD3, CHD1, CHD2, CHD3, CHD4, CHD5, CHD6, CHD7,
CHD8, CHD9, CHEK1, CHEK2, CHERP, CHFR, CHGA, CHI3L1, CHIA, CHKA, CHL1, CHMP1A, CHMP1B, CHMP2A, CHMP2B, CHMP4A, CHMP4B, CHMP4C, CHMP5, CHMP6, CHN1, CHN2, CHORDC1, CHP1, CHP2,
CHPT1, CHRD, CHRDL1, CHRDL2, CHRM1, CHRM2, CHRM3, CHRM4, CHRM5, CHRNA1, CHRNA10, CHRNA2, CHRNA3, CHRNA4, CHRNA5, CHRNA6, CHRNB1, CHRNB2, CHRNB3, CHRNB4, CHRND, CHRNE, CHRNG, CHST11, CHST3,
CHSY1, CHTF18, CHTOP, CHUK, CHURC1, CHURC1-FNTB, CIAO1, CIAPIN1, CIART, CIB1, CIC, CIDEA, CIDEB, CIDEC, CIITA, CILP, CIPC, CIRBP, CIRSR, CISD1, CISD2, CISH, CIT, CITED1, CITED2,
CITED4, CKAP2, CKS1B, CKS2, CLASP1, CLASP2, CLC, CLCF1, CLCN6, CLDN3, CLDN4, CLEC11A, CLEC1A, CLEC1B, CLEC2D, CLEC4A, CLEC4E, CLEC4M, CLEC5A, CLEC6A, CLEC7A, CLEC9A, CLIC1, CLIC2, CLIC3,
CLIC4, CLIC5, CLIC6, CLIP1, CLIP3, CLK1, CLK2, CLK3, CLK4, CLMN, CLN3, CLN6, CLN8, CLNK, CLOCK, CLPS, CLPTM1, CLPX, CLRN1, CLSPN, CLTA, CLTC, CLTCL1, CLU, CLVS1,
CMKLR1, CMTM3, CMTM5, CMYA5, CNBP, CNEP1R1, CNGA1, CNGA2, CNGA3, CNGA4, CNGB1, CNGB3, CNIH1, CNIH2, CNIH3, CNIH4, CNKSR1, CNKSR2, CNKSR3, CNN2, CNOT1, CNOT10, CNOT11, CNOT2, CNOT3,
CNOT6, CNOT6L, CNOT7, CNOT8, CNPPD1, CNPY2, CNPY3, CNR1, CNR2, CNST, CNTF, CNTFR, CNTLN, CNTN1, CNTN2, CNTN4, CNTN6, CNTNAP1, CNTNAP4, COA3, COA8, COBL, COCH, COL14A1, COL15A1,
COL16A1, COL18A1, COL1A1, COL1A2, COL26A1, COL28A1, COL2A1, COL3A1, COL4A3, COL5A1, COL5A2, COL6A3, COL7A1, COL8A1, COLEC12, COMMD1, COMMD10, COMMD2, COMMD3, COMMD4, COMMD5, COMMD6, COMMD7, COMMD8, COMMD9,
COMP, COMT, COPRS, COPS2, COPS3, COPS5, COPS8, CORO1A, CORO1B, CORO1C, CORO2A, CORT, COX11, COX8A, CPAMD8, CPAP, CPB2, CPE, CPEB1, CPEB2, CPEB3, CPEB4, CPLX1, CPLX2, CPLX3,
CPLX4, CPSF4, CPT1A, CPZ, CR1, CR2, CRABP1, CRABP2, CRACR2A, CRADD, CRB2, CRBN, CRCP, CREB1, CREB3, CREB3L1, CREB3L2, CREB3L3, CREB3L4, CREB5, CREBBP, CREBL2, CREBRF, CREBZF, CREG1,
CREM, CRH, CRHBP, CRHR1, CRHR2, CRIM1, CRIP1, CRIP2, CRIPAK, CRIPT, CRISP1, CRK, CRKL, CRLF1, CRLF3, CRNKL1, CRP, CRTAM, CRTAP, CRTC1, CRTC2, CRTC3, CRX, CRY1, CRY2,
CRYAB, CRYM, CSDC2, CSDE1, CSF1, CSF1R, CSF2, CSF2RA, CSF2RB, CSF3, CSF3R, CSH1, CSK, CSNK1A1, CSNK1A1L, CSNK1D, CSNK1G1, CSNK1G2, CSNK1G3, CSNK2A1, CSNK2A2, CSNK2A3, CSNK2B, CSPG4, CSPG5,
CSPP1, CSRNP1, CSRNP2, CSRNP3, CSRP3, CST1, CST11, CST2, CST3, CST4, CST5, CST6, CST7, CST8, CST9, CST9L, CSTA, CSTB, CSTL1, CTBP1, CTBP2, CTC1, CTCF, CTCFL, CTDNEP1,
CTDP1, CTDSP1, CTDSP2, CTDSPL, CTF1, CTH, CTHRC1, CTIF, CTLA4, CTNNA1, CTNNA2, CTNNAL1, CTNNB1, CTNNBIP1, CTNNBL1, CTNND1, CTNND2, CTR9, CTSB, CTSC, CTSH, CTSK, CTSL, CTSS, CTSV,
CTTN, CTTNBP2NL, CUL1, CUL2, CUL3, CUL4A, CUL4B, CUL5, CUL7, CUL9, CUX1, CUX2, CWC22, CX3CL1, CX3CR1, CXCL1, CXCL10, CXCL11, CXCL12, CXCL13, CXCL14, CXCL16, CXCL2, CXCL3, CXCL5,
CXCL6, CXCL8, CXCL9, CXCR1, CXCR2, CXCR3, CXCR4, CXCR5, CXCR6, CXXC1, CXXC5, CYB5D2, CYBA, CYBB, CYCS, CYFIP1, CYFIP2, CYLD, CYP17A1, CYP1A1, CYP1B1, CYP24A1, CYP26A1, CYP26B1, CYP26C1,
CYP27B1, CYP2D6, CYP7A1, CYP7B1, CYSLTR1, CYSLTR2, CYTH1, CYTH2, CYTH3, CYTH4, CYTIP, CYTL1, DAB1, DAB2, DAB2IP, DACH1, DACH2, DACT1, DACT2, DACT3, DAD1, DAG1, DAGLA, DAND5, DAP,
DAP3, DAPK1, DAPK2, DAPK3, DAPP1, DAXX, DAZ1, DAZAP1, DAZL, DBF4B, DBH, DBI, DBN1, DBNDD2, DBNL, DBP, DBX1, DBX2, DCAF6, DCANP1, DCBLD2, DCC, DCDC1, DCDC2, DCDC2B,
DCHS1, DCLK1, DCLK2, DCN, DCPS, DCSTAMP, DCT, DCTN1, DCUN1D3, DCX, DDAH1, DDAH2, DDB1, DDIAS, DDIT3, DDIT4, DDIT4L, DDN, DDR1, DDR2, DDRGK1, DDX1, DDX11, DDX17, DDX19A,
DDX20, DDX25, DDX39B, DDX3X, DDX41, DDX47, DDX5, DDX54, DDX60, DEAF1, DEDD, DEDD2, DEF8, DEFA3, DEFB1, DEFB114, DEK, DELEC1, DENND1A, DENND4A, DENND4B, DENND6A, DEPDC1, DEPDC1B, DEPDC4,
DEPDC5, DEPDC7, DEPTOR, DERL1, DERL2, DERL3, DFFA, DGCR8, DGKA, DGKB, DGKD, DGKE, DGKG, DGKH, DGKI, DGKK, DGKQ, DGKZ, DGUOK, DHCR24, DHCR7, DHFR, DHODH, DHPS, DHRS2,
DHRS3, DHRS7C, DHX33, DHX34, DHX36, DHX58, DIABLO, DIAPH1, DICER1, DIDO1, DIO2, DIP2A, DIPK2A, DIRAS1, DIRAS2, DIRAS3, DIS3L2, DISC1, DISP1, DISP2, DIXDC1, DKK1, DKK2, DKK3, DKK4,
DKKL1, DLAT, DLC1, DLD, DLEC1, DLG1, DLG2, DLG3, DLG4, DLG5, DLGAP5, DLK1, DLK2, DLL1, DLL3, DLL4, DLX1, DLX2, DLX3, DLX4, DLX5, DLX6, DMAP1, DMBT1, DMBX1,
DMD, DMP1, DMPK, DMRT1, DMRT2, DMRT3, DMRTA1, DMRTA2, DMRTB1, DMRTC2, DMTF1, DMTN, DNA2, DNAAF1, DNAAF2, DNAAF4, DNAJA1, DNAJA2, DNAJA3, DNAJA4, DNAJB1, DNAJB11, DNAJB2, DNAJB5, DNAJB6,
DNAJB8, DNAJB9, DNAJC1, DNAJC10, DNAJC13, DNAJC15, DNAJC16, DNAJC17, DNAJC2, DNAJC27, DNAJC3, DNAJC5, DNAJC6, DNAL4, DND1, DNER, DNM1, DNM1L, DNM2, DNMBP, DNMT1, DNMT3A, DNMT3B, DNMT3L, DNPH1,
DNTTIP1, DNTTIP2, DOC2A, DOC2B, DOCK1, DOCK10, DOCK11, DOCK2, DOCK3, DOCK4, DOCK5, DOCK6, DOCK7, DOCK8, DOCK9, DOK1, DOK2, DOK3, DOK4, DOK5, DOK7, DOT1L, DPEP1, DPF1, DPF2,
DPF3, DPH3, DPP10, DPP4, DPP6, DPPA2, DPPA3, DPPA4, DPRX, DPT, DPY30, DPYSL2, DPYSL3, DPYSL5, DR1, DRAM1, DRAM2, DRAP1, DRAXIN, DRD1, DRD2, DRD3, DRD4, DRD5, DRG2,
DRGX, DROSHA, DSCAM, DSCAML1, DSCC1, DSG4, DST, DSTN, DSTYK, DTD1, DTD2, DTHD1, DTL, DTNA, DTNBP1, DTX1, DTX2, DTX3, DTX4, DUOX1, DUOX2, DUOXA1, DUOXA2, DUS2, DUSP1,
DUSP10, DUSP12, DUSP14, DUSP15, DUSP16, DUSP18, DUSP19, DUSP2, DUSP21, DUSP22, DUSP26, DUSP28, DUSP3, DUSP4, DUSP5, DUSP6, DUSP7, DUSP8, DUSP9, DUX1, DUX4L4, DUXA, DVL1, DVL2, DVL3,
DYNAP, DYNC1LI1, DYNC2H1, DYNLL1, DYNLL2, DYNLT1, DYNLT3, DYRK1A, DYRK1B, DYRK2, DZANK1, E2F1, E2F2, E2F3, E2F4, E2F5, E2F6, E2F7, E2F8, E4F1, EAF1, EAF2, EAPP, EBAG9, EBF1,
EBF2, EBF3, EBF4, EBI3, EBP, ECD, ECE1, ECEL1, ECM1, ECM2, ECSIT, ECT2, EDA, EDA2R, EDAR, EDARADD, EDEM1, EDF1, EDIL3, EDN1, EDN2, EDN3, EDNRA, EDNRB, EDRF1,
EED, EEF1A1, EEF1A2, EEF1D, EEF1E1, EEF2, EEFSEC, EFCAB6, EFEMP1, EFEMP2, EFNA1, EFNA2, EFNA3, EFNA4, EFNA5, EMSY, FERRY3, GPAT3, GPR15LG, GPRASP3, GRK2, GRK3, GSDME, INTS13, JAML,
KNL1, LMTK1, MISO1, MPIG6B, NOCT, ODAD3, POLR1G, POPDC1, RBIS, RIGI, RIOX1, RMP64, RTRAF, SELENOH, SGF29, SVBP, TLE5, TMEM250, UTP4, VSIR
